Organism: Homo sapiens
Source: Harmonizome dataset GO Biological Process Annotations 2015
Set type: biological process

Genes (56):
FCMR, PTK2B, KIR2DS3, CXCL9, TCIRG1, CCR6, MNDA, LGALS3BP, IL4, TRAT1, RAB23, NCF1, KLRC3, CD300C, LSP1, VEZF1, KLRG1, NCR1, CD5L, C5AR1, ADORA2A, PRF1, TYROBP, CCR9, KIR2DL4,
BCL10, RELA, HLA-G, KLRC4, CD160, PAGE1, ITGB1, DCDC2, CCR2, LBP, NCF2, UMOD, CXCR2, ADORA2B, IL36R, KIR3DL2, BECN1, GNLY, FOSL1, CLEC5A, ZNF148, LY96, KLRC2, TNFRSF4, CCR5,
ITK, NCR2, CD19, CCR3, SH2D1A, CX3CR1

Gene list: cellular defense response
A defense response that is mediated by cells. (Gene Ontology, GO_0006968)
Link: http://amigo.geneontology.org/amigo/term/GO:0006968
